UBE2V2 (Homo sapiens): relations recorded in curated interaction databases

UBE2V2 interacts with ACTB (BioGRID) [PMID 31536960]; ARGLU1 (BioGRID) [PMID 33961781]; ATP6V1B2 (BioGRID) [PMID 22939629]; BCL10 (BIND/BioGRID/HPRD) [PMID 14695475]; BIRC2 (IntAct/BioGRID) [PMID 30561431]; CANX (IntAct/BioGRID) [PMID 29568061]; CD2BP2 (BioGRID) [PMID 22939629]; CFTR (IntAct) [PMID 36012204]; CHCHD2 (IntAct/BioGRID) [PMID 24981860]; CPLX1 (BioGRID) [PMID 22939629]; DAAM2 (BioGRID) [PMID 16786304]; DZIP3 (IntAct/BioGRID) [PMID 19549727]; EFR3A (BioGRID) [PMID 33961781]; EGFR (IntAct/BioGRID) [PMID 20029029, 31980649]; EIF1B (IntAct) [PMID 17353931]; ETFA (BioGRID) [PMID 31536960]; HLTF (IntAct/DIP/BioGRID/HPRD) [PMID 18316726, 22904075, 30696947]; HNRNPA1L2 (IntAct/BioGRID) [PMID 24981860]; IGSF21 (IntAct/BioGRID) [PMID 16169070]; LMTK3 (IntAct/BioGRID) [PMID 35384245]; LRCH3 (BioGRID) [PMID 33961781]; LRIF1 (BioGRID/HPRD) [PMID 16169070]; MALSU1 (IntAct) [PMID 19549727]; MALT1 (BioGRID) [PMID 14695475]; MAPT (IntAct) [PMID 35063084].
UBE2V2 interacts with MINPP1 (BioGRID) [PMID 33961781]; MKRN3 (IntAct/BioGRID) [PMID 19549727]; MOB4 (IntAct/BioGRID) [PMID 16169070]; MPRIP (BioGRID) [PMID 33961781]; MUL1 (BioGRID) [PMID 28763789]; MYO1E (BioGRID) [PMID 33961781]; MYO5B (BioGRID) [PMID 33961781]; OTUB1 (BioGRID) [PMID 22679021]; OVOL2 (BioGRID) [PMID 35896951]; PCNA (DIP/HPRD) [PMID 18316726]; POLK (IntAct/BioGRID) [PMID 26496610]; PRPF38A (BioGRID) [PMID 33961781]; RAD18 (DIP/HPRD) [PMID 17108083, 18316726]; RAD23B (BioGRID) [PMID 22939629]; RAI14 (BioGRID) [PMID 33961781]; RBCK1 (IntAct/BioGRID) [PMID 30561431]; RC3H1 (BioGRID) [PMID 26489670]; RC3H2 (BioGRID) [PMID 26489670]; RFFL (BioGRID) [PMID 23695783]; RHOA (IntAct/BioGRID) [PMID 26496610]; RIF1 (IntAct) [PMID 16169070]; RNF11 (BioGRID) [PMID 23751493]; RNF111 (BioGRID) [PMID 36142504]; RNF144A (IntAct/BioGRID) [PMID 19549727]; RNF2 (IntAct/BioGRID) [PMID 19549727].
UBE2V2 interacts with RNF8 (BioGRID) [PMID 22589545, 31792955]; RPS21 (BioGRID) [PMID 22939629]; SEC23A (BioGRID) [PMID 22939629]; SHPRH (IntAct/DIP/BioGRID) [PMID 17108083]; SIAH1 (IntAct/BioGRID) [PMID 19549727]; SIAH2 (BioGRID) [PMID 23695783]; SLC25A13 (HPRD) [PMID 16169070]; SLCO2B1 (HPRD) [PMID 16169070]; SNTA1 (IntAct) [PMID 19549727]; STUB1 (BioGRID) [PMID 22939629, 23695783]; SUV39H2 (IntAct/HPRD) [PMID 16169070]; SVIL (BioGRID) [PMID 33961781]; TIGD6 (IntAct/BioGRID) [PMID 26496610]; TP53 (IntAct/BioGRID) [PMID 27229929]; TPT1 (BioGRID) [PMID 28846114]; TRADD (IntAct/BioGRID) [PMID 30561431]; TRAF2 (BioGRID) [PMID 20047764]; TRAF6 (IntAct) [PMID 17353931]; TRIM32 (BioGRID) [PMID 21143188]; TRIM5 (IntAct/BioGRID) [PMID 19549727]; TRIM54 (BioGRID) [PMID 23695783]; TRIM63 (BioGRID) [PMID 23695783]; TRIM67 (BioGRID) [PMID 36215168]; TTC9C (BioGRID) [PMID 22939629]; TTLL12 (BioGRID) [PMID 22939629].
UBE2V2 interacts with TUBA1B (IntAct/BioGRID) [PMID 24981860]; UBC (BioGRID) [PMID 11504715, 12569095, 12834344, 16518696, 27182664, 29667579]; UBE2B (DIP/BioGRID/HPRD) [PMID 17108083, 18316726, 22939629]; UBE2L3 (BioGRID) [PMID 22939629]; UBE2M (BioGRID) [PMID 26344197]; UBE2N (BIND/IntAct/DIP/BioGRID/HPRD) [PMID 11473244, 11473255, 11504715, 12039045, 12569095, 12834344 and 25 more]; UBE2V1 (BioGRID) [PMID 22939629, 33961781]; UBXN1 (BioGRID) [PMID 22939629]; UBXN7 (BioGRID) [PMID 22939629]; UFM1 (BioGRID) [PMID 22939629]; USP14 (IntAct) [PMID 19549727]; USP34 (BioGRID) [PMID 22939629]; USP9X (BioGRID) [PMID 22939629]; VPS26A (BioGRID) [PMID 22939629]; XIAP (IntAct/BioGRID) [PMID 19549727]; YBX1 (IntAct/BioGRID) [PMID 24981860]; ZFYVE19 (BioGRID) [PMID 22939629]; ZNRD2 (BioGRID) [PMID 22939629]; ZNRF1 (IntAct/BioGRID) [PMID 19549727]; ZPR1 (BioGRID) [PMID 22939629]; ZRANB2 (BioGRID) [PMID 22939629]; ZYX (BioGRID) [PMID 22939629].
UBE2V2 is in a complex with OTUB1 (CORUM) [PMID 22679021]; UBE2N (IntAct/CORUM) [PMID 10089880, 11460167, 11473255, 14681455, 16129784, 22679021 and 1 more].